Organism: Mus musculus
Source: MSigDB 2026.2.Mm, GO molecular function

Members (10):
Acp1, Dusp22, Ptpn1, Ptpn11, Ptpn12, Ptpn18, Ptpn2, Ptpn22, Ptpn4, Ptpn6

Set: GOMF_NON_MEMBRANE_SPANNING_PROTEIN_TYROSINE_PHOSPHATASE_ACTIVITY
non-membrane spanning protein tyrosine phosphatase activity
Exact source: GO:0004726
